Organism: Pseudomonas aeruginosa PAO1
Source: Gene Ontology annotations
Aspect: biological process
Evidence codes: IMP mutant phenotype; ISS sequence or structural similarity; NAS non-traceable author statement

Genes annotated directly (5):
- foxA (ferrioxamine receptor FoxA): involved in, IMP PMID:16484199
- hasR (heme uptake outer membrane receptor HasR): involved in, ISS PMID:18086184
- fecA (Fe(III) dicitrate transporter FecA): involved in, ISS PMID:18086184
- PA0151 (TonB-dependent receptor): involved in, NAS PMID:18086184
- fiuA (ferrichrome receptor FiuA): involved in, IMP PMID:16484199

GO term: cell surface receptor signaling pathway
The series of molecular signals initiated by an extracellular ligand binding to a receptor located on the cell surface. The pathway ends with regulation of a downstream cellular process, e.g. transcription.
Identifier: GO:0007166
Synonyms: cell surface receptor linked signal transduction; cell surface receptor linked signaling pathway; cell surface receptor linked signalling pathway
Parent terms: is a signal transduction
